Organism: Caenorhabditis elegans
Source: WormBase phenotype annotations

Genes whose perturbation gives this phenotype (4):
- srf-4: (allele) WBPaper00001576
- unc-14 (RUN domain-containing protein): (allele) WB:WBVar00143001
- srf-8: (allele) WBPaper00001576
- srf-9: (allele) WBPaper00001576

Phenotype: axon varicosities
Animals display markedly swollen areas along their axons, which are larger than synaptic varicosities in control animals.
Identifier: WBPhenotype:0000569
Parent terms: is a axon ultrastructure variant
